mitotic g2/m transition checkpoint
Homo sapiens, Harmonizome dataset GO Biological Process Annotations

A cell cycle checkpoint that detects and negatively regulates progression from G2 to M phase as part of a mitotic cell cycle. (Gene Ontology, GO_0044818)

Link: http://amigo.geneontology.org/amigo/term/GO:0044818
Set type: biological process
Association: gene-biological process associations from curated gene annotations
Measurement: association by literature curation

Genes (20):
- BLM (BLM RecQ like helicase)
- C10orf90 (chromosome 10 open reading frame 90)
- CCNA2 (cyclin A2)
- CCNG1 (cyclin G1)
- CDK1 (cyclin dependent kinase 1)
- CDK5RAP3 (CDK5 regulatory subunit associated protein 3)
- CLSPN (claspin)
- FOXN3 (forkhead box N3)
- FOXO4 (forkhead box O4)
- HMGA2 (high mobility group AT-hook 2)
- HUS1 (HUS1 checkpoint clamp component)
- HUS1B (HUS1 checkpoint clamp component B)
- IER3 (immediate early response 3)
- MBD4 (methyl-CpG binding domain 4, DNA glycosylase)
- MRE11 (MRE11 double strand break repair nuclease)
- NAE1 (NEDD8 activating enzyme E1 subunit 1)
- NBN (nibrin)
- SYF2 (SYF2 pre-mRNA splicing factor)
- TAOK3 (TAO kinase 3)
- TICRR (TOPBP1 interacting checkpoint and replication regulator)
